# progressive myoclonus epilepsy 6

Organism: Caenorhabditis elegans
Source: Alliance of Genome Resources disease annotations
Evidence codes: IEA electronic annotation

A progressive myoclonus epilepsy characterized by onset of ataxia in the first years of life, followed by action myoclonus and seizures later in childhood, and loss of independent ambulation in the second decade that has material basis in homozygous or compound heterozygous mutation in the GOSR2 gene on chromosome 17q21.32.

Associated genes (2):
- memb-1 (Golgi SNAP receptor complex member 2 homolog memb-1): implicated via orthology, IEA based on BOS1 (Sce), GOSR2 (Hsa)
- memb-2 (Golgi SNAP receptor complex member 2): implicated via orthology, IEA based on BOS1 (Sce), GOSR2 (Hsa)

Identifier: DOID:0111449
Synonyms: EPM6; GOSR2-related progressive myoclonus ataxia; North Sea progressive myoclonus epilepsy; PME type 6; progressive myoclonic epilepsy 6; PROGRESSIVE MYOCLONIC EPILEPSY TYPE 6
Parent terms: is a autosomal recessive disease; is a progressive myoclonus epilepsy
